Set: msantd1
Species: Danio rerio
Database: FishEnrichr library GO Biological Process 2018
Set type: genes annotated to a Gene Ontology biological process

Genes (53):
- sox1a (SRY-box transcription factor 1a)
- sox32 (SRY-box transcription factor 32)
- supt6h (SPT6 homolog, histone chaperone and transcription elongation factor)
- si:dkeyp-121d2
- acta2 (actin alpha 2, smooth muscle)
- LOC103911751 (uncharacterized LOC103911751)
- mapk1 (mitogen-activated protein kinase 1)
- nab1b (NGFI-A binding protein 1b (EGR1 binding protein 1))
- sox21a (SRY-box transcription factor 21a)
- znf644a (zinc finger protein 644a)
- mapk9 (mitogen-activated protein kinase 9)
- si:ch211-220i18
- esrp2 (epithelial splicing regulatory protein 2)
- sap30l (sap30-like)
- mapk4 (mitogen-activated protein kinase 4)
- cry1b (cryptochrome circadian regulator 1b)
- mapk3 (mitogen-activated protein kinase 3)
- ints5 (integrator complex subunit 5)
- scrt1a (scratch family zinc finger 1a)
- pax6a (paired box 6a)
- LOC563292 (zinc finger Y-chromosomal protein 1)
- scrt2 (scratch family zinc finger 2)
- gpbp1l1 (GC-rich promoter binding protein 1 like 1)
- zbtb4 (zinc finger and BTB domain containing 4)
- tcf7 (transcription factor 7)
- safb (scaffold attachment factor B)
- rbfox2 (RNA binding fox-1 homolog 2)
- mapk6 (mitogen-activated protein kinase 6)
- mapk7 (mitogen-activated protein kinase 7)
- znf296 (zinc finger protein 296)
- bhlhe40 (basic helix-loop-helix family, member e40)
- nab1a (NGFI-A binding protein 1a (EGR1 binding protein 1))
- sfpq (splicing factor proline/glutamine-rich)
- znf341 (zinc finger protein 341)
- esrp1 (epithelial splicing regulatory protein 1)
- scrt1b (scratch family zinc finger 1b)
- si:ch211-212k18
- spi1b (Spi-1 proto-oncogene b)
- rbfox1 (RNA binding fox-1 homolog 1)
- mapk8b (mitogen-activated protein kinase 8b)
- acta1a (actin alpha 1, skeletal muscle a)
- nup35 (nucleoporin 35)
- mak (male germ cell-associated kinase)
- cebp1 (CCAAT/enhancer binding protein (C/EBP) 1)
- smad2 (SMAD family member 2)
- usb1 (U6 snRNA biogenesis 1)
- sox1b (SRY-box transcription factor 1b)
- znf644b (zinc finger protein 644b)
- prrx1b (paired related homeobox 1b)
- si:dkey-154p10
- zbtb41 (zinc finger and BTB domain containing 41)
- etsrp (ETS1-related protein)
- sox21b (SRY-box transcription factor 21b)
